nucleus (part 3 of 3)
Caenorhabditis elegans, Gene Ontology annotations

A membrane-bounded organelle of eukaryotic cells in which chromosomes are housed and replicated. In most cells, the nucleus contains all of the cell's chromosomes except the organellar chromosomes, and is the site of RNA synthesis and processing. In some species, or in specialized cell types, RNA metabolism or DNA replication may be absent.

Identifier: GO:0005634
Synonyms: cell nucleus
Parent terms: is a intracellular membrane-bounded organelle
Child terms with annotated genes: nuclear envelope (126); nuclear lumen (585); germ cell nucleus (10); pronucleus (3); nuclear protein-containing complex (646)
Aspect: cellular component
Further genes annotated only to more specific terms: 360
Evidence codes: EXP inferred from experiment; HDA high-throughput direct assay; IBA biological aspect of ancestor; IC inferred by curator; IDA direct assay; IEA electronic annotation; IMP mutant phenotype; ISS sequence or structural similarity; NAS non-traceable author statement; TAS traceable author statement

Genes annotated directly, continued:
- tbx-9: is active in, IBA | located in, IDA PMID:15066124; IDA PMID:15102704; IEA; ISS PMID:7774921
- tcer-1: is active in, IBA | located in, IDA PMID:19749979
- tcl-2: located in, IDA PMID:12679102; IEA
- tdp-1: located in, HDA (part of body wall muscle cell) PMID:21611156; IDA PMID:22792076; IEA
- ten-1 (EGF-like domain-containing protein;Teneurin-1;Tox-GHH domain-containing protein): located in, IDA PMID:15936327; IEA
- tiar-1: located in, IDA PMID:23913578; IDA PMID:25061667; IEA
- tiar-2: located in, IDA PMID:18439994; IDA PMID:25061667
- tim-1: located in, EXP PMID:10550049; IDA PMID:12827206; IEA
- tlf-1: located in, IDA PMID:11030349; IDA PMID:11030350; IDA PMID:14726532; IEA
- tlk-1: is active in, IBA | located in, IDA PMID:14614817; IDA PMID:15916946; IEA
- tlp-1: located in, IDA PMID:11880358; IEA
- toe-2: located in, EXP PMID:24961802; IEA
- tofu-6: located in, IC PMID:17171368; IDA PMID:31216475; IEA
- top-1: located in, IDA PMID:11318873; ISS; IEA
- top-3A: is active in, IBA | located in, IDA PMID:34252074; NAS PMID:34252074; IEA
- tost-1: located in, IDA PMID:31216475; IEA
- tra-1 (Sex-determining transformer protein 1): is active in, IBA | located in, IDA PMID:11703944; IDA PMID:17084364; IDA (part of germ line) PMID:21571224; EXP PMID:24682813; 1 more
- tra-2: located in, IDA PMID:17050737
- tra-4: located in, IDA PMID:17011494; IEA
- trr-1: is active in, IDA PMID:28794203; IBA | located in, IDA PMID:15068795; IEA
- trx-1: is active in, IBA | located in, IDA PMID:16387300
- trx-3: located in, IDA (part of intestinal cell) PMID:24316195
- tsn-1: is active in, IBA | located in, IDA PMID:14508492
- ttr-6: located in, HDA (part of body wall muscle cell) PMID:21611156
- ttx-1: is active in, IBA | located in, IDA (part of AFDL; part of AFDR; part of marginal cell) PMID:11580895; IEA
- ttx-3: is active in, IBA | located in, EXP PMID:11493519; IEA; ISS PMID:9292724
- txdc-9: located in, IDA PMID:15009089; IEA
- uba-1: is active in, IBA | located in, HDA (part of body wall muscle cell) PMID:21611156
- ubc-25 (Ubiquitin-conjugating enzyme E2 25): located in, IDA (part of ventral nerve cord; part of dorsal nerve cord; part of lateral nerve cord; part of muscle cell; existence overlaps WBls:0000058) PMID:12763049; IDA PMID:20047968; IEA
- ubl-5: is active in, IBA | located in, IDA PMID:16816413
- ubxn-2: is active in, IBA | located in, IDA PMID:23649807; IEA
- ubxn-3: is active in, IBA | located in, IDA PMID:26842564; IEA
- uev-1: is active in, IBA | located in, IDA PMID:21179194; IEA
- uev-3: located in, EXP PMID:26657059; IEA
- ufbp-1: located in, HDA (part of body wall muscle cell) PMID:21611156
- ufd-1: located in, IDA PMID:18723220; EXP PMID:18728180; IEA
- ufd-2: is active in, IBA | located in, IDA PMID:15294159
- ulp-2: is active in, IBA | located in, IDA PMID:26412237; IEA
- ulp-4: located in, EXP PMID:25187565; IEA
- unc-120: is active in, IBA | located in, IDA PMID:27341757; EXP PMID:29314608; IEA
- unc-130 (Forkhead box protein unc-130): is active in, IBA | located in, IDA PMID:11018015; IEA
- unc-23 (BAG domain-containing protein): located in, IDA (part of hypodermal cell) PMID:26435886
- unc-3: is active in, IBA | located in, IDA PMID:9502737; IEA
- unc-30: is active in, IBA | located in, IDA PMID:7997265; IEA
- unc-37: is active in, IBA | located in, IDA PMID:21852953; IDA PMID:9165118; IEA
- unc-39: is active in, IBA | located in, IDA PMID:15282156; IEA
- unc-4: is active in, IBA | located in, IDA PMID:7555714; NAS PMID:7904971; IEA
- unc-62: is active in, IBA | located in, IDA PMID:19254707; IEA
- unc-85: is active in, IBA | located in, IDA PMID:18490010; IEA
- unc-86: located in, IDA PMID:2257628; IEA
- unc-95: located in, IDA PMID:15210732; EXP PMID:20385102; IEA
- unc-97: located in, IDA PMID:17662976; IDA PMID:9885243; IEA
- unc-98: is active in, IBA | located in, IDA PMID:12808046; IEA
- ung-1: is active in, IBA | located in, IDA PMID:20493785; IEA
- usp-48: is active in, IBA | located in, EXP PMID:31088904; IEA
- vab-15: is active in, IBA | located in, IDA PMID:11333230; IEA
- vab-3: is active in, IBA | located in, IDA PMID:7659159; IDA PMID:7659160; IDA PMID:9858725; IEA
- vab-7: is active in, IBA | located in, IDA PMID:11861469; IEA
- vhp-1: located in, ISS PMID:15116070
- vrk-1 (Serine/threonine-protein kinase VRK1): is active in, IBA | located in, EXP PMID:17170708; IDA PMID:19679119; IDA PMID:20599896; IEA
- W06E11.1: located in, NAS PMID:16877568; IEA
- W09C3.4: located in, NAS PMID:16877568; IEA
- wah-1: located in, IDA PMID:12446902
- wapl-1 (WAPL domain-containing protein;Wings apart-like protein homolog 1): located in, EXP PMID:26841696; IEA
- wdr-23: located in, IDA PMID:19273594
- wdr-5.1: located in, IDA PMID:17967446; EXP PMID:24682813; IDA PMID:25124442; IEA
- wee-1.1: is active in, IBA | located in, TAS PMID:10209262; IEA
- wee-1.3: is active in, IBA | located in, IDA PMID:25298536
- wrm-1: is active in, IBA | located in, IDA PMID:16077003; IDA PMID:17276345; IEA
- wrn-1: is active in, IBA | located in, IDA PMID:15115755; ISS; IEA
- xol-1: located in, EXP PMID:7813020; IEA
- xpa-1: located in, IDA PMID:18053776; IEA
- xrn-2: is active in, IBA | located in, IDA (part of hypodermal cell; part of intestine; part of head; part of tail) PMID:24445807; IEA
- Y46G5A.28: located in, ISS
- Y47G6A.9: located in, NAS PMID:16877568; IEA
- Y57G11C.3: located in, IDA PMID:32338603; IEA
- yap-1: is active in, IDA (part of ALM) PMID:29853655 | located in, IDA PMID:23396260; IDA (part of PLM) PMID:29853655; IEA
- zag-1: is active in, IBA | located in, IDA PMID:12835394; IDA PMID:12835395; IEA
- zfp-1: is active in, IBA | located in, IDA PMID:23263989; IEA
- zfp-3: located in, HDA (part of body wall muscle cell) PMID:21611156
- zhit-3: is active in, IBA | located in, HDA (part of body wall muscle cell) PMID:21611156
- zip-10: located in, IDA PMID:29664006; IEA
- zip-11 (Transcription factor zip-11): is active in, IBA | located in, IDA PMID:34804026; IEA
- zip-3: is active in, IBA | located in, IDA PMID:30850535; IEA
- ZK1098.3: is active in, IC PMID:41183359; IBA
- ZK856.11: is active in, IBA | located in, HDA (part of body wall muscle cell) PMID:21611156
- ztf-11: located in, IDA PMID:31386623; IEA
- ztf-16 (Zinc finger protein ztf-16): located in, IDA PMID:22298710; IEA
- ztf-8: is active in, IBA | located in, IDA PMID:25819793
- zyx-1: located in, IDA PMID:18094057; EXP PMID:23427270; EXP PMID:25252943; IEA

Genes annotated directly: is active in, IBA (691):
F22F1.2, K10H10.7, T25B9.2, rpn-1, B0280.17, C04G2.10, meic-1, msh-2, tag-191, skr-6, nse-1, skr-18, T23H2.3, lsy-12, cdk-2, C49C3.10, hsp-4, ldb-1, rde-4, eelo-1, hsb-1, Y24D9B.1, nex-3, skr-1, C55B7.10,
wago-5, cyk-4, zen-4, tftc-3, Y67H2A.10, rev-3, ZC155.2, C49C8.1, parn-1, C03C10.2, alg-3, aakb-1, D2024.1, hsp-16.1, nova-1, Y71H2AM.6, C34H4.5, lido-5, lido-16, cya-1, imb-2, nfs-1, H16D19.3, fbf-1, eef-1G,
ddx-46, drr-2, glh-3, thum-1, tnc-2, rnh-1.3, cdk-7, xrn-1, R10D12.10, ZC477.2, har-1, F49E11.7, rde-8, eak-7, Y53G8AR.6, F22D6.9, K04C1.5, T07F10.3, Y17G7B.17, rnh-1.1, cyn-3, tag-124, hsp-16.20, set-29, dpy-20,
F16B12.7, pwp-1, fog-3, ZK596.2, C09D4.3, T12G3.2, aak-2, Y75B7B.2, F22H10.1, pph-4.1, tofu-2, C18B2.4, athp-1, cya-2, T09F3.4, viro-2, nex-4, pde-2, gldi-8, mob-3, gsp-3, sup-46, R13A5.11, F26A1.3, prmt-9,
usp28, Y57A10A.13, C31C9.6, T07F10.5, B0280.2, cdc-25.2, B0218.5, swan-1, cyb-2.2, nol-9, C34D4.2, C16C8.14, pnc-1, M18.6, ragc-1, F30A10.3, gsp-4, skr-3, wago-1, cal-4, W03G9.5, usp-5, Y73B6A.1, maea-1, T22F3.2,
alg-4, R08C7.8, C16C8.16, W09C3.1, alg-2, C37C3.12, cpna-2, dog-1, F08F1.9, C44H4.6, F41G3.5, F21F3.2, aakg-2, mtpn-1, puf-7, mbk-2, ecps-1, F52B5.2, F20D6.6, sago-2, rnh-1.0, skr-5, mcm-3AP, pnk-1, cpb-3,
ttbk-6, cdc-25.4, trm-1, ZK930.2, cyb-2.1, pph-1, cyl-1, cdk-4, puf-5, gfrp-1, lido-9, djr-1.2, pptr-1, skr-14, ZK686.2, K12D12.5, R06C7.6, Y75B8A.31, F26B1.5, ztf-28, Y69E1A.4, T09F3.5, skr-16, sgnh-1, rde-12,
T16G12.7, C24H11.1, pch-2, mina-1, sknr-1, skr-19, rpn-11, bath-44, H05L14.1, hsp-12.3, ZK507.1, ndx-2, lido-8, mac-1, hsp-16.2, sel-13, urm-1, T11F8.4, pno-1, sup-26, Y65B4A.9, Y47D3A.14, hsp-43, pef-1, skr-10,
hsp-70, usp-46, alkb-1, tgs-1, Y69F12A.1, F23B12.7, R02F2.1, rpn-9, ztf-25, pqn-59, EEED8.4, T05C12.1, ufm-1, Y57G11C.36, hpo-10, tbg-1, ZK632.2, nekl-2, mut-14, Y40H4A.2, top-3B, F25F2.1, skr-2, feh-1, ttbk-4,
F09C12.2, hsp-16.11, rege-1, gsk-3, bath-41, png-1, swsn-2.2, Y53G8AR.5, lido-6, pph-4.2, F37A4.5, pct-1, cdk-14, puf-6, pabp-2, pinn-1, cdkl-1, ZC581.2, ttbk-3, Y51B9A.9, K08H2.5, F54H5.2, C37A2.8, cey-1, F25B3.4,
hsp-16.49, lex-1, cit-1.1, ttbk-2.2, B0563.7, F54D1.1, skr-4, riok-2, ubc-22, let-391, F14D2.11, rnh-1.2, cul-4, R09A8.2, psme-4, C16A11.10, bet-2, F52H3.6, K09C6.2, hsp-110, ifet-1, dnj-30, gcn-2, C06E4.5, skr-7,
hsp-17, ppm-1.A, odr-8, Y106G6E.1, C25A6.1, C28A5.6, kin-1, ZC373.3, ttbk-8.1, top-2, ima-1, trmt-10C.2, Y48B6A.10, spk-1, R13H9.6, pnc-2, cal-1, Y32B12B.2, F40E3.5, pab-2, ttbk-2.1, skr-20, mfb-1, ddx-17, Y55F3BR.6,
hrpu-1, cpna-1, R02C2.1, C50F4.10, F59A6.4, ippk-1, ubc-17, dtmk-1, F42G8.8, ufd-3, mma-1, ari-1.4, lido-4, lido-17, ubc-13, T20F7.3, Y71G12B.30, tofu-7, K09E4.1, M05D6.1, C04H5.1, aly-1, rad-54.B, F52C12.6, cey-4,
ari-1.3, hsp-12.1, Y32H12A.8, ppw-1, arp-11, otub-2, rep-1, F44B9.9, cey-3, C27H6.8, cyd-1, trmt-10C.1, ulp-1, oaz-1, C47A4.3, glh-1, phf-14, ZK177.2, Y71F9AL.2, ZK354.6, glrx-3, Y92H12BL.5, parg-2, ctf-18, dnj-23,
K07H8.9, VY10G11R.1, ari-1.2, F58G1.3, mob-1, T28B8.3, pik-1, C24H11.2, ZK1128.7, T07D10.3, F49C12.15, ZK945.8, elpc-3, Y71H2AM.3, rif-1.1, ergo-1, raga-1, dapk-1, wago-10, F46H5.2, bag-1, C05C12.1, ztf-6, bmk-1, aakg-4,
hsp-16.41, smg-1, C36B7.1, sir-2.4, C46F11.4, alkb-8, hrpk-2, C16C8.4, K01G5.10, pph-5, T19D12.5, cal-3, dyf-5, T23D8.3, T12C9.7, lsy-27, W03D8.2, C09H5.7, rack-1, egrh-2, Y73E7A.1, lpin-1, F23B12.1, F52C6.2, rnp-8,
cul-1, cin-4, gsp-1, cyn-7, D2005.3, gpch-1, tag-115, F44E5.4, set-10, spe-57, C34B2.3, zyg-8, lbp-9, ttbk-8.2, puf-3, hasp-2, T22F3.12, tag-294, sma-5, EEED8.12, ZK938.1, T01D1.3, F57G12.2, T05H10.1, psmd-9,
vbh-1, F09G2.2, kin-35, rbm-26, prcc-1, F22B7.9, aakb-2, ubc-9, gcna-1, F33D11.7, gskl-2, zip-8, Y39G8C.2, T09B4.4, F08G12.1, R08D7.5, mob-2, ccct-1, F52C12.2, cul-6, gskl-1, set-27, set-30, cpb-1, hap-1,
F53C3.1, C24F3.2, ZK1127.4, Y105C5A.15, msh-6, F48E8.2, tsr-2, Y106G6D.4, F39F10.3, cpb-2, cdk-5, skr-17, ulp-5, usp-33, spe-55, lido-13, ttbk-5, rif-1.2, T15B12.2, ZK1248.15, skr-21, ipmk-1, daf-41, rpn-7, wago-4,
Y41D4B.11, F35C11.3, B0024.11, alkb-7, cmtr-2, T12D8.10, C25H3.1, Y48E1C.2, K06H7.8, dct-1, Y59E9AR.2, capg-1, ddx-10, K09E9.4, T24H7.9, ttbk-7, F39F10.2, fbf-2, Y71G12B.27, pab-1, lido-15, F19C6.2, alg-1, hint-1, puf-11,
ZK666.8, pat-10, F54F2.7, C16C2.4, sago-1, F36H12.9, etr-1, swan-2, K09C6.8, hsp-25, saps-1, pmk-2, exc-7, Y111B2A.1, hsp-3, lido-1, Y38E10A.8, ddx-19, C02B10.4, air-1, hsp-16.21, sut-6, bath-40, gld-1, rde-1,
zyg-1, pinn-4, C44C10.7, F42A6.6, sap-140, mps-1, F46H5.7, T24A6.1, C26E6.1, ppfr-2, prg-1, pek-1, let-504, lido-12, F13C5.2, aly-2, imph-1, JC8.4, Y71H2AM.20, Y22D7AR.6, patr-1, kgb-2, R05D3.12, cdc-7, cps-6,
puf-9, C08F8.6, ZK354.9, Y48C3A.20, F45F2.10, C27A2.7, gad-1, csnk-1, T05A7.6, F54E12.2, B0207.7, hsp-12.6, E02D9.1, paa-1, C27B7.6, lido-2, arx-4, ztf-29, R08A2.2, C55C3.8, fezf-1, nex-2, puf-8, F53H4.6, mpk-2,
wdr-20, rps-27A, C16D2.1, tald-1, gid-2, ttc-4, glh-2, T24B8.7, T28B8.4, mak-1, lfe-2, rpm-1, ptp-4A2, K11C4.1, tag-307, lido-10, C23G10.1, nyn-3, alg-5, aakg-1, C16C10.4, klp-15, R09A8.1, C35D10.12, aakg-3,
K11H12.9, set-18, cal-2, vhl-1, ubc-23, aly-3, mel-32, lbp-6, Y59E9AR.8, ZK546.5, spe-6, pnk-4, Y51H4A.13, plp-2, mapk-15, sptf-2, D2045.5, W06F12.3, sip-1, F33H2.3, rbm-7, wbp-2, csb-1, Y6B3B.9, phf-15,
aak-1, K02E10.7, F59E12.15, bed-2, C25G4.2, C07H6.2, tftc-1, ccch-3, C34F6.9, ZK353.9, M7.7, C27F2.9, cey-2, lbp-7, jmjd-4, trmt-10A, K09C6.7, ppw-2, C38C3.4, ubr-5, C14A4.13, C56C10.6, ZK616.1, cyn-2, eif-6,
pes-4, Y47G6A.13, bath-42, F38E1.3, ascc-1, ZK354.2, Y56A3A.6, vig-1, skr-15, rps-3, C16C8.20, btbz-2, lido-7, T19H12.2, kgb-1, dyf-18, C06A1.3, vab-23, mrpl-44, lido-14, lido-11, F52C6.3, Y57E12AL.6, cul-5, pzf-1,
imb-1, Y69A2AR.32, Y53F4B.9, E02H4.6, C36B7.2, dom-3, hsp-12.2, tif-1A, hsp-16.48, bed-1, asps-1, rpn-12, C27D8.1, F11F1.1, F44E5.5, tads-1

Genes annotated directly: is active in, IBA | located in, IEA (490):
jhdm-1, T13F2.2, spr-3, mus-81, his-38, hlh-32, bed-3, nhr-92, scrt-1, rfc-3, nhr-36, mes-4, ceh-37, nhr-238, T24H10.1, eco-1, F53B2.5, lin-11, F40F8.1, pas-5, lsl-1, his-45, nhr-135, spr-4, met-1,
his-46, F07H5.10, nxf-2, sox-3, pas-6, npax-3, pas-4, plk-3, tbx-34, F26A10.2, chd-7, nhr-108, klf-3, ceh-44, fkh-7, madf-4, Y47H10A.4, his-7, gfl-1, tab-1, his-6, his-62, his-50, pap-1, nhr-71,
C09F5.3, F47E1.20, zfp-2, R05G6.4, sprp-4, Y53C12A.10, tbx-11, fubl-1, nsun-2, htas-1, nhr-236, rpap-2, rba-1, mbf-1, his-63, tbx-39, rbpl-1, C52B9.19, ceh-48, nhr-28, his-5, his-67, dot-1.3, nfx-1, ceh-74,
sfa-1, ces-2, madf-8, nhr-11, isw-1, ztf-1, znf-236, ect-2, asd-1, nhr-53, hasp-1, cdk-9, pmlr-1, his-49, nhr-87, nhr-47, madf-3, zgpa-1, jmjd-1.1, trmt-6, let-607, arid-1, eme-1, capg-2, pas-3,
nhr-1, F55F10.1, znf-207, tbx-36, ceh-54, med-2, his-26, ceh-40, nhr-68, his-15, dot-1.1, R10E4.11, his-2, ceh-49, nhr-91, dot-1.4, nhr-286, xpo-1, klf-2, nhr-10, nhr-207, ada-2, his-22, nhr-237, tbx-35,
his-58, Y73B3A.1, C25A1.1, pbs-2, ZK430.5, his-48, pbs-1, eyg-1, C04F5.9, madf-2, nhr-7, pqn-15, maf-1, C41D11.3, flcn-1, his-32, pus-1, nhr-152, rbx-1, M01G12.9, K09A11.1, cyh-1, dmd-4, ceh-91, nhr-204,
his-59, exo-3, nhr-118, nhr-273, php-3, ima-3, nhr-221, dmd-7, B0564.2, his-11, tdrd-3, exo-1, his-37, nhr-153, ngn-1, his-52, unc-42, his-17, Y48A6C.4, usp-39, ssb-1, his-56, nhr-78, pap-3, fubl-4,
clpf-1, nhr-176, nhr-208, ubq-2, his-25, spn-4, nhr-154, hlh-29, zip-4, dcaf-1, Y71H2B.2, chd-1, ZK1248.11, nhr-79, nhr-149, jmjd-5, baf-1, set-12, ceh-43, ceh-7, nhr-93, his-1, ceh-53, ceh-5, pas-1,
evl-14, dot-1.2, hil-4, rbm-5, swsn-9, unc-55, pax-2, nhr-129, his-40, his-21, nhr-205, ets-8, chaf-2, fkh-8, Y56A3A.33, K07E1.1, dmd-5, ceh-89, his-10, mog-7, dmd-10, his-8, dot-1.5, smi-1, C10A4.1,
gmeb-3, set-14, nhr-13, C06A6.2, cog-1, nhr-148, ztf-15, imb-3, nhr-141, cpsf-1, his-69, rad-54.L2, rbx-2, gmeb-1, hlh-25, ing-3, M03D4.4, his-53, ceh-83, egrh-3, ccr-4, his-65, pbs-7, nhr-42, T01D1.4,
nhr-147, Y43H11AL.1, C29F7.3, wac-1.1, air-2, nhr-209, zip-9, duxl-1, rfc-1, his-57, pis-1, crh-2, nhr-43, sox-2, nhr-76, fubl-3, ubq-1, ceh-99, madf-11, xpc-1, hlh-28, Y17G7B.12, xpd-1, his-13, his-61,
odd-1, his-31, his-71, lin-49, madf-10, chkr-2, ceh-45, ptb-1, ceh-88, M01G12.7, snai-1, sep-1, K07C5.3, his-9, nhr-116, let-363, rfc-2, ceh-21, nhr-206, F42F12.4, nhr-70, his-47, hmg-12, pbs-6, lst-5,
nhr-137, K11D2.4, nhr-12, hinf-1, pbs-4, ape-1, hil-3, his-28, Y105E8B.7, atf-2, ran-2, his-35, nhr-64, lin-59, ceh-9, mec-3, C53D6.6, hil-5, drap-1, ztf-14, nhr-109, nhr-122, his-12, btf-1, H20J04.4,
his-51, nxf-1, C24B5.4, pptr-2, npax-2, nhr-17, C34B4.2, nhr-111, xnp-1, snfc-5, dmd-9, hmg-1.1, C37H5.14, uri-1, pbs-3, atf-6, picd-1, wdr-4, C23H4.6, brf-1, hmg-20, tbx-31, chk-2, tbx-32, hlh-26,
nhr-120, mys-4, teg-4, nhr-239, lig-1, tbx-30, nhr-136, nhr-229, hpr-17, his-16, unc-75, JC8.7, Y37E11B.1, row-1, nhr-173, fkh-10, trm-61A, nhr-104, svh-5, nhr-101, mcm-6, ints-11, Y47H10A.3, his-44, nhr-48,
his-33, dmd-6, his-54, hlh-27, ceh-38, ets-7, zip-6, nhr-40, hlh-17, R151.8, cic-1, zip-2, polk-1, his-55, nhr-168, rev-1, E02H1.6, ceh-87, gei-3, F20D6.9, zfh-2, M01G12.14, dmd-8, Y47H10A.5, hnd-1,
his-68, his-74, eel-1, pap-2, Y62E10A.24, tbx-40, ceh-31, ccar-1, hil-6, xbp-1, nhr-35, C47E8.4, hlh-31, chaf-1, his-14, F19F10.1, fkh-5, hrpa-2, fubl-2, nhr-100, dnsn-1, lmd-3, madf-5, his-66, his-29,
prp-39, gmeb-2, his-30, sart-3, T25G3.3, W03F9.1, his-60, ztf-23, ceh-57, W03F8.4, fust-1, his-27, nhr-41, szy-5, C05C8.5, his-42, his-19, pole-4, tbx-41, F44B9.8, ceh-100, Y43F4B.10, hlh-19, his-43, rfc-4,
F56D1.1, Y38A10A.7, nhr-199, madf-9, elf-1, metl-18, adk-1, ceh-33, zip-5, nhr-85, mcm-7, nse-4, hlh-16, hrpl-1, ets-9, his-41, dxbp-1, nhr-146, T26G10.1, hil-2, mbtr-1, cul-3, lsd-1, his-3, his-34,
his-64, tbx-42, T02C1.2, his-20, his-70, his-4, tbx-43, D1053.2, his-18, tbx-33, nhr-16, nhr-57, bcl-11, sox-4, atf-8

Genes annotated directly: is active in, IBA | located in, ISS; IEA (21):
apc-11 cdk-12 psr-1 sahd-1 T24G10.2 pbs-5 trul-1 laf-1 dbr-1 lsy-13 jmjd-2 chl-1 tag-72 ttb-1 prmt-1 smrd-1 gldi-3 hlh-15 helq-1 chd-3 cdk-8

Genes annotated directly: located in, IEA (637):
aatf-1, affl-2, ari-2, arp-6, athp-2, attf-6, B0019.2, B0025.4, B0228.7, B0310.2, B0336.13, bcas-2, bop-1, bra-1, bra-2, bub-3, C01G10.9, C02F5.12, C06A8.6, C10G11.8, C16A3.6, C16C10.8, C25H3.14, C25H3.3, C26D10.3,
C27F2.4, C28H8.3, C29F9.5, C29F9.6, C37H5.5, C43E11.9, C44E4.5, C46E10.8, C53A5.17, car-1, cbp-2, ccf-1, cdc-5L, cec-1, cec-10, cec-6, cec-7, ceh-1, ceh-12, ceh-41, ceh-58, ceh-62, ceh-75, ceh-76, ceh-81,
ceh-82, ceh-84, ceh-86, ceh-90, ceh-93, cfim-1, cfim-2, cfp-1, chpf-1, chpf-2, cku-70, cku-80, clk-2, coh-1, cpf-1, cpf-2, cpsf-2, cpsf-3, cpsf-4, crn-3, crn-5, csc-1, ctf-8, ctnb-1, cus-2,
cwf-19L1, cwf-19L2, cyn-12, cyn-15, cyn-16, czw-1, D1007.4, D2005.1, dib-1, dis-3, div-1, dmd-3, dnj-11, dnj-22, dpr-1, dro-1, efl-2, efl-3, eftu-2, eif-4A3, ekl-4, elc-1, elc-2, elof-1, elpc-1,
elpc-2, emb-5, epc-1, ercc-1, exos-4.1, exos-9, F07A11.5, F10C1.9, F10E7.11, F21D5.4, F22F1.3, F23F1.5, F28F8.7, F28H6.4, F33D11.10, F39H11.1, F42A6.5, F44E2.7, F52C6.4, F53H1.4, F54F7.10, F56F11.4, F58B3.4, F58H1.3, F59A2.5,
fcp-1, fipp-1, gei-8, gex-4, gras-1, grwd-1, gtf-2E2, gtf-2F1, gtf-2F2, gtf-2H1, gtf-2H2C, gtf-2H3, gtf-2H4, gut-2, H06I04.3, H35B03.2, haps-1, hat-1, hcp-6, hda-11, hda-6, heri-1, hgap-1, hil-8, him-10,
him-3, hip-1, hira-1, hlh-33, hlh-34, hmg-6, hrpa-1, htp-1, icd-1, ifbp-1, ints-13, ints-3, ints-4, ints-8, ints-9, jmjd-3.2, jmjd-3.3, K04C2.2, K04F10.1, K04G2.7, K07A1.10, K08B12.3, K10B3.1, kap-1, kbp-3,
klu-1, klu-2, let-19, let-49, lhpp-1, lig-4, lin-36, lin-52, lin-9, lpd-2, lpd-7, lsm-3, lsm-5, lsm-6, lsm-7, lsm-8, madf-1, madf-6, mcm-10, mdt-1.2, mdt-10, mdt-11, mdt-15, mdt-17, mdt-18,
mdt-19, mdt-20, mdt-21, mdt-22, mdt-26, mdt-27, mdt-31, mdt-4, mdt-6, mdt-8, mes-6, metl-1, metl-2, mex-3, mlh-1, mlp-1, mms-19, mnat-1, mog-1, mog-4, mog-5, mtq-2, mtr-4, mus-101, mys-2,
nasp-1, natc-2, ndc-80, nekl-4, ngp-1, nhr-102, nhr-103, nhr-106, nhr-110, nhr-112, nhr-113, nhr-115, nhr-119, nhr-121, nhr-123, nhr-124, nhr-125, nhr-126, nhr-127, nhr-128, nhr-130, nhr-131, nhr-132, nhr-133, nhr-134,
nhr-138, nhr-139, nhr-140, nhr-142, nhr-143, nhr-145, nhr-15, nhr-150, nhr-155, nhr-156, nhr-157, nhr-158, nhr-159, nhr-161, nhr-162, nhr-163, nhr-164, nhr-165, nhr-166, nhr-167, nhr-169, nhr-170, nhr-171, nhr-172, nhr-174,
nhr-175, nhr-177, nhr-178, nhr-179, nhr-18, nhr-180, nhr-181, nhr-182, nhr-183, nhr-184, nhr-185, nhr-186, nhr-187, nhr-188, nhr-189, nhr-19, nhr-190, nhr-192, nhr-193, nhr-195, nhr-196, nhr-197, nhr-198, nhr-20, nhr-201,
nhr-202, nhr-203, nhr-21, nhr-210, nhr-211, nhr-212, nhr-213, nhr-214, nhr-216, nhr-217, nhr-218, nhr-219, nhr-222, nhr-223, nhr-225, nhr-226, nhr-227, nhr-228, nhr-230, nhr-231, nhr-232, nhr-234, nhr-241, nhr-242, nhr-243,
nhr-245, nhr-247, nhr-248, nhr-251, nhr-252, nhr-253, nhr-254, nhr-255, nhr-256, nhr-257, nhr-258, nhr-26, nhr-260, nhr-261, nhr-262, nhr-264, nhr-265, nhr-267, nhr-268, nhr-269, nhr-27, nhr-270, nhr-271, nhr-272, nhr-274,
nhr-275, nhr-276, nhr-277, nhr-281, nhr-283, nhr-285, nhr-290, nhr-291, nhr-3, nhr-30, nhr-31, nhr-32, nhr-34, nhr-37, nhr-38, nhr-39, nhr-4, nhr-44, nhr-45, nhr-46, nhr-5, nhr-50, nhr-51, nhr-52, nhr-54,
nhr-55, nhr-56, nhr-58, nhr-59, nhr-61, nhr-63, nhr-65, nhr-66, nhr-72, nhr-73, nhr-74, nhr-77, nhr-81, nhr-82, nhr-84, nhr-88, nhr-89, nhr-9, nhr-90, nhr-94, nhr-95, nhr-96, nhr-97, nhr-98, nhr-99,
nmad-1, nmrk-1, nobh-1, nol-10, npax-1, npax-4, npp-1, npp-23, npp-27, npp-3, npp-6, npp-7, npp-8, ntl-3, ntl-4, nurf-1, nxt-1, odd-2, orc-1, orc-2, orc-4, orc-5, parp-1, pas-2, pbo-1,
pbrm-1, pcaf-1, phf-10, pif-1, pkn-1, pnn-1, pold-1, pold-2, pole-1, pole-2, pole-3, popl-4, pot-2, pot-3, pqn-51, pro-2, pro-3, prp-17, prp-18, prp-3, prp-31, prp-38, prp-6, prp-8, prp-9,
prpf-4, psf-1, psf-2, psf-3, pygo-1, R04F11.3, R05D3.3, R09F10.3, R11H6.5, rad-23, ran-1, ran-3, ran-5, rbd-1, rbm-17, rbm-25, rbm-28, rbm-39, rcor-1, repo-1, rfs-1, rgr-1, rnp-2, rnp-3, rnp-5,
rnp-6, rnp-7, rpa-2, rpa-4, rpb-11, rpb-2, rpb-4, rpb-7, rpn-5, rpt-1, rpt-2, rpt-3, rpt-4, rpt-5, rpt-6, rrp-1, rrsr-1, rsp-3, rsp-7, rsr-1, sap-49, scpl-3, sde-2, sds-22, sel-2,
sepa-1, set-11, set-16, set-22, set-23, set-28, set-4, sftb-1, sftb-2, sftb-6, sin-3, slc-30A9, sluh-7, slx-1, sma-2, sma-4, sma-6, smg-6, smr-1, snpc-3.1, snpc-3.2, snrp-27, snrp-3, snrp-40.1, snu-23,
snu-66, sop-2, sop-3, sor-1, spo-11, spr-1, spt-4, spt-5, sqd-1, srrt-1, ssl-1, stip-1, suf-1, sup-12, sur-2, sur-5, swd-2.1, swd-2.2, swsn-1, swsn-3, syf-1, syf-3, sym-2, symk-1, T01B7.5,
T02H6.1, T07F8.4, T10B5.3, T12A2.21, T16G12.6, T19B10.5, T22B7.4, T23G11.4, T27A8.2, T28D6.6, taf-11.1, taf-11.2, taf-11.3, taf-13, taf-3, taf-6.1, taf-6.2, taf-7.1, taf-7.2, taf-8, tag-151, tag-342, tag-68, tftc-5, thoc-2,
thoc-5, thoc-7, tres-1, trip-4, trt-1, uad-2, uaf-1, uaf-2, utx-1, vep-1, W01G7.4, W04A8.1, wdr-12, xpb-1, xpf-1, xpg-1, xpo-2, xpo-3, xpo-7, Y105C5A.1, Y106G6G.2, Y108G3AL.2, Y110A7A.9, Y17G9B.5, Y17G9B.8,
Y25C1A.8, Y34D9A.7, Y37F4.6, Y39E4B.6, Y43D4A.6, Y46E12BL.2, Y48G1BL.8, Y48G1C.6, Y50D7A.10, Y51H7C.7, Y53G8AM.8, Y53H1A.2, Y54E2A.8, Y56A3A.28, Y57G11A.5, Y5F2A.4, Y61A9LA.10, Y69A2AR.16, Y71H2AM.1, Y75B8A.7, Y82E9BR.18, Y94H6A.5, Y97E10AR.8, yju-2, zhit-1,
zip-7, ZK1127.3, ZK287.1, ZK524.4, ZK632.14, ZK686.5, znf-706, znf-782, znfx-1, ztf-27, ztf-3, ztf-30

Genes annotated directly: located in, ISS; IEA (42):
atm-1 C08F8.2 cdc-26 cfap-20 chk-1 cyn-4 ddx-15 elpc-4 F36D4.5 gkow-1 gmn-1 gop-2 gtf-2A2 gyg-1 jmjc-1 K02F3.12 let-711 mat-1 mbl-1 nst-1 parp-2 pelo-1 polq-1 prp-19 rha-1
rpl-11.1 rpl-11.2 rpl-5 smrc-1 snr-1 snr-2 snr-3 snr-4 snr-5 snr-6 snr-7 snrp-200 syf-2 taf-2 tdpt-1 zak-1 znf-593

Genes annotated directly: located in, IEA; ISS (6):
tceb-3, mag-1, sesn-1, bud-31, rad-50, tipn-1

Genes annotated directly: is active in, IBA | located in, IEA; ISS (8):
- tdpo-1 (Tyrosyl-DNA phosphodiesterase 1;UBC core domain-containing protein;putative tyrosyl-DNA phosphodiesterase)
- aptf-4 (Transcription factor aptf-4)
- rpn-13 (Proteasomal ubiquitin receptor ADRM1 homolog)
- aptf-1 (Transcription factor aptf-1)
- rtel-1 (Regulator of telomere elongation helicase 1 homolog)
- ddb-1 (DNA damage-binding protein 1)
- mcm-5 (DNA replication licensing factor mcm-5)
- aptf-3 (Transcription factor AP-2 C-terminal domain-containing protein)

Complexes and other annotated entities (19):
- CSL-Notch-Mastermind transcription factor complex: located in, NAS PMID:16530045
- myrf-1-myrf-2 complex: located in, NAS PMID:28441531
- PCNA homotrimer: located in, IDA PMID:19146848
- HDA2-SAEG-1-SAEG-2 histone deacetylase complex: located in, NAS PMID:21573134
- Kinetochore Mis12 complex: located in, IDA PMID:17129783
- Checkpoint clamp complex: located in, NAS PMID:12445383
- DNA-directed RNA polymerase I complex: located in, NAS PMID:36941254
- daf-16-sir-2.1 complex: located in, NAS PMID:16777605
- sir-2.1-par-5 complex: located in, NAS PMID:16777605
- MCM complex: located in, IEA
- COP9 signalosome complex: located in, NAS PMID:12781129
- sir-2.1-ftt-2 complex: located in, NAS PMID:16777605
- Nuclear cap-binding complex: located in, NAS PMID:20436454
- DNA-directed RNA polymerase III complex: located in, NAS PMID:16877568
- PAF1 complex: located in, NAS PMID:24721716
- Nuclear mitotic cohesin complex: located in, IDA PMID:12827206
- FACT complex hmg-3 variant: located in, IDA PMID:30336114
- BTR double Holliday Junction dissolution complex: located in, NAS PMID:34252074
- FACT complex hmg-4 variant: located in, IDA PMID:30336114
